HERC3
Homo sapiens, Enrichr library BioPlex 2017

Set type: proteins that physically interact with the named protein or belong to its complex
Resource: http://bioplex.hms.harvard.edu/

Genes (13):
CYP8B1 H3-7 SLC25A2 TTLL2 HSD17B3 NUDCD2 POTEC ENTREP3 ACOX3 CYP39A1 IL17RC KCNC4 GDA
